Transcription factor: CPSF2 (cleavage and polyadenylation specific factor 2)
Species: Homo sapiens
Database: TransmiR v3, ChIP-seq

Level 1: binding at a predicted promoter (176):
hsa-let-7a-2 hsa-let-7a-3 hsa-let-7b hsa-mir-100 hsa-mir-10392 hsa-mir-10393 hsa-mir-10394 hsa-mir-10396a hsa-mir-10397 hsa-mir-10399 hsa-mir-10523 hsa-mir-10526 hsa-mir-11401 hsa-mir-1179 hsa-mir-1183 hsa-mir-1184-1 hsa-mir-1205 hsa-mir-1206 hsa-mir-1207 hsa-mir-12117 hsa-mir-12119 hsa-mir-12122 hsa-mir-12127 hsa-mir-12130 hsa-mir-12136
hsa-mir-1225 hsa-mir-1250 hsa-mir-125b-1 hsa-mir-128-1 hsa-mir-129-2 hsa-mir-1296 hsa-mir-1302-10 hsa-mir-1302-2 hsa-mir-1303 hsa-mir-132 hsa-mir-146b hsa-mir-1470 hsa-mir-15a hsa-mir-16-1 hsa-mir-183 hsa-mir-190a hsa-mir-195 hsa-mir-197 hsa-mir-212 hsa-mir-219a-1 hsa-mir-23a hsa-mir-23b hsa-mir-24-1 hsa-mir-24-2 hsa-mir-26a-1
hsa-mir-27a hsa-mir-27b hsa-mir-29b-2 hsa-mir-29c hsa-mir-3124 hsa-mir-3134 hsa-mir-3143 hsa-mir-3155a hsa-mir-3178 hsa-mir-3180-1 hsa-mir-3180-2 hsa-mir-3180-3 hsa-mir-3180-4 hsa-mir-3180-5 hsa-mir-3184 hsa-mir-3185 hsa-mir-3188 hsa-mir-3193 hsa-mir-3196 hsa-mir-338 hsa-mir-339 hsa-mir-33b hsa-mir-3609 hsa-mir-3613 hsa-mir-3619
hsa-mir-3646 hsa-mir-3648-2 hsa-mir-3661 hsa-mir-3691 hsa-mir-3913-1 hsa-mir-3913-2 hsa-mir-4263 hsa-mir-4322 hsa-mir-4442 hsa-mir-4464 hsa-mir-449a hsa-mir-449b hsa-mir-449c hsa-mir-4514 hsa-mir-4520-2 hsa-mir-4522 hsa-mir-4530 hsa-mir-4638 hsa-mir-4645 hsa-mir-4660 hsa-mir-4665 hsa-mir-4667 hsa-mir-4669 hsa-mir-4674 hsa-mir-4676
hsa-mir-4677 hsa-mir-4678 hsa-mir-4680 hsa-mir-4706 hsa-mir-4716 hsa-mir-4728 hsa-mir-4733 hsa-mir-4746 hsa-mir-4747 hsa-mir-4751 hsa-mir-4754 hsa-mir-4755 hsa-mir-4757 hsa-mir-4763 hsa-mir-4784 hsa-mir-4793 hsa-mir-4795 hsa-mir-497 hsa-mir-4999 hsa-mir-5004 hsa-mir-5087 hsa-mir-5188 hsa-mir-548f-3 hsa-mir-548v hsa-mir-563
hsa-mir-568 hsa-mir-5684 hsa-mir-570 hsa-mir-580 hsa-mir-582 hsa-mir-601 hsa-mir-6073 hsa-mir-6077 hsa-mir-6080 hsa-mir-6081 hsa-mir-6090 hsa-mir-612 hsa-mir-6129 hsa-mir-6132 hsa-mir-639 hsa-mir-644a hsa-mir-6508 hsa-mir-651 hsa-mir-6511a-2 hsa-mir-6513 hsa-mir-6516 hsa-mir-6529 hsa-mir-657 hsa-mir-659 hsa-mir-670
hsa-mir-671 hsa-mir-6716 hsa-mir-6721 hsa-mir-6730 hsa-mir-6745 hsa-mir-6754 hsa-mir-6757 hsa-mir-6770-2 hsa-mir-6772 hsa-mir-6773 hsa-mir-6777 hsa-mir-6796 hsa-mir-6810 hsa-mir-6829 hsa-mir-6842 hsa-mir-6859-2 hsa-mir-6883 hsa-mir-7-2 hsa-mir-7107 hsa-mir-7112 hsa-mir-7150 hsa-mir-760 hsa-mir-8075 hsa-mir-8076 hsa-mir-96
hsa-mir-9851

Level 2: binding at a promoter supported by high-throughput data (389):
hsa-mir-3176, hsa-mir-4637, hsa-mir-4781, hsa-mir-4727, hsa-mir-3654, hsa-mir-6079, hsa-mir-3202-1, hsa-mir-7856, hsa-mir-4523, hsa-mir-6752, hsa-mir-191, hsa-mir-6884, hsa-mir-3160-1, hsa-mir-210, hsa-mir-6509, hsa-mir-2278, hsa-mir-3671, hsa-mir-1180, hsa-mir-3939, hsa-mir-544b, hsa-mir-6504, hsa-mir-103a-1, hsa-mir-301a, hsa-mir-25, hsa-mir-6852,
hsa-mir-3655, hsa-mir-4782, hsa-mir-3122, hsa-mir-6770-1, hsa-mir-3198-2, hsa-mir-6821, hsa-mir-4655, hsa-mir-320a, hsa-mir-630, hsa-mir-4657, hsa-mir-6862-1, hsa-mir-550a-1, hsa-mir-6748, hsa-mir-5009, hsa-mir-593, hsa-mir-6874, hsa-let-7f-1, hsa-mir-4434, hsa-mir-4749, hsa-mir-6075, hsa-mir-6848, hsa-mir-5695, hsa-mir-3165, hsa-mir-3935, hsa-mir-3157,
hsa-mir-4292, hsa-mir-1291, hsa-mir-548o-2, hsa-mir-613, hsa-mir-1248, hsa-mir-6836, hsa-mir-4721, hsa-mir-941-5, hsa-mir-6793, hsa-mir-6847, hsa-mir-4498, hsa-mir-6797, hsa-mir-2467, hsa-mir-6889, hsa-mir-6780b, hsa-mir-4512, hsa-mir-5194, hsa-mir-4748, hsa-mir-564, hsa-mir-484, hsa-mir-628, hsa-mir-761, hsa-mir-648, hsa-mir-6856, hsa-mir-103a-2,
hsa-mir-2277, hsa-mir-4642, hsa-mir-6873, hsa-mir-1909, hsa-mir-6798, hsa-mir-6762, hsa-mir-6857, hsa-mir-378d-2, hsa-mir-30c-1, hsa-mir-3120, hsa-mir-6787, hsa-mir-7-1, hsa-mir-6832, hsa-mir-3651, hsa-mir-5010, hsa-mir-28, hsa-mir-4479, hsa-mir-624, hsa-mir-762, hsa-mir-4517, hsa-mir-6764, hsa-mir-7854, hsa-mir-5192, hsa-mir-635, hsa-mir-101-2,
hsa-mir-6767, hsa-mir-8064, hsa-mir-6766, hsa-mir-6125, hsa-mir-6866, hsa-mir-3677, hsa-mir-4482, hsa-mir-3146, hsa-mir-6791, hsa-mir-3909, hsa-mir-3138, hsa-mir-4779, hsa-mir-3941, hsa-mir-6826, hsa-mir-30e, hsa-mir-943, hsa-mir-5088, hsa-mir-3150a, hsa-mir-1178, hsa-mir-1302-4, hsa-mir-3942, hsa-mir-6812, hsa-mir-3662, hsa-mir-6786, hsa-mir-148b,
hsa-mir-3620, hsa-mir-1244-1, hsa-mir-6865, hsa-mir-5008, hsa-mir-6759, hsa-mir-6751, hsa-mir-6858, hsa-mir-3163, hsa-mir-589, hsa-mir-548at, hsa-mir-378j, hsa-mir-4648, hsa-mir-6728, hsa-mir-30b, hsa-mir-6515, hsa-mir-6859-3, hsa-mir-5706, hsa-mir-16-2, hsa-mir-26a-2, hsa-mir-3618, hsa-mir-1293, hsa-mir-3162, hsa-mir-4499, hsa-mir-6872, hsa-mir-6808,
hsa-mir-6514, hsa-mir-4444-1, hsa-mir-600, hsa-mir-6854, hsa-mir-576, hsa-mir-1254-1, hsa-mir-6511b-1, hsa-mir-101-1, hsa-mir-3136, hsa-mir-1236, hsa-mir-4470, hsa-mir-6070, hsa-mir-1307, hsa-let-7f-2, hsa-mir-4449, hsa-mir-93, hsa-mir-4441, hsa-mir-6862-2, hsa-mir-6833, hsa-mir-6768, hsa-mir-6851, hsa-mir-5000, hsa-mir-7114, hsa-mir-4525, hsa-mir-6746,
hsa-mir-6855, hsa-mir-185, hsa-mir-3611, hsa-mir-6895, hsa-mir-548ac, hsa-mir-1914, hsa-mir-326, hsa-mir-4730, hsa-mir-6859-1, hsa-mir-6776, hsa-mir-6775, hsa-mir-98, hsa-mir-3164, hsa-mir-3153, hsa-mir-6781, hsa-mir-5089, hsa-mir-588, hsa-mir-6819, hsa-mir-7161, hsa-mir-7113, hsa-mir-454, hsa-mir-554, hsa-mir-6831, hsa-mir-4688, hsa-mir-320e,
hsa-mir-4258, hsa-mir-6891, hsa-mir-4800, hsa-mir-1255b-2, hsa-mir-5094, hsa-mir-6790, hsa-mir-1469, hsa-mir-5187, hsa-mir-6825, hsa-mir-4440, hsa-mir-6511a-1, hsa-mir-2909, hsa-mir-6737, hsa-let-7a-1, hsa-mir-6763, hsa-mir-1908, hsa-mir-4646, hsa-mir-3173, hsa-mir-5091, hsa-mir-6133, hsa-mir-6747, hsa-mir-7705, hsa-mir-6785, hsa-mir-5582, hsa-mir-6840,
hsa-mir-6501, hsa-mir-6850, hsa-mir-7706, hsa-mir-941-2, hsa-mir-6807, hsa-mir-3115, hsa-let-7i, hsa-mir-641, hsa-mir-548e, hsa-mir-4306, hsa-mir-548k, hsa-mir-6124, hsa-mir-922, hsa-mir-548d-1, hsa-mir-3940, hsa-mir-941-4, hsa-mir-562, hsa-mir-6879, hsa-mir-626, hsa-mir-638, hsa-mir-6822, hsa-mir-21, hsa-mir-6758, hsa-mir-149, hsa-mir-3684,
hsa-mir-548l, hsa-mir-7109, hsa-mir-6878, hsa-let-7g, hsa-mir-3652, hsa-mir-4753, hsa-mir-7974, hsa-mir-4742, hsa-mir-4315-2, hsa-mir-7851, hsa-mir-1306, hsa-mir-6743, hsa-mir-4738, hsa-mir-548aw, hsa-mir-5587, hsa-mir-4691, hsa-mir-614, hsa-mir-640, hsa-mir-4453, hsa-mir-7976, hsa-mir-769, hsa-mir-4796, hsa-mir-1304, hsa-mir-4750, hsa-mir-658,
hsa-mir-6877, hsa-mir-6892, hsa-mir-6769a, hsa-mir-4673, hsa-mir-623, hsa-mir-3199-2, hsa-mir-647, hsa-mir-1289-1, hsa-mir-3656, hsa-mir-611, hsa-mir-4644, hsa-mir-940, hsa-mir-583, hsa-mir-4326, hsa-mir-30d, hsa-mir-937, hsa-mir-320b-2, hsa-mir-4709, hsa-mir-5047, hsa-mir-3121, hsa-mir-1322, hsa-mir-3680-1, hsa-mir-6735, hsa-mir-6806, hsa-mir-6816,
hsa-mir-3127, hsa-mir-6801, hsa-mir-558, hsa-mir-5697, hsa-mir-6770-3, hsa-mir-1290, hsa-mir-4458, hsa-let-7d, hsa-mir-6838, hsa-mir-1278, hsa-mir-1539, hsa-mir-3916, hsa-mir-643, hsa-mir-3140, hsa-mir-6893, hsa-mir-6749, hsa-mir-6512, hsa-mir-1289-2, hsa-mir-4424, hsa-mir-4723, hsa-mir-6741, hsa-mir-186, hsa-mir-6894, hsa-mir-3680-2, hsa-mir-556,
hsa-mir-4506, hsa-mir-6799, hsa-mir-3192, hsa-mir-4786, hsa-mir-942, hsa-mir-15b, hsa-mir-5690, hsa-mir-2110, hsa-mir-548j, hsa-mir-3177, hsa-mir-6875, hsa-mir-597, hsa-mir-4720, hsa-mir-877, hsa-mir-6511b-2, hsa-mir-5581, hsa-mir-1913, hsa-mir-1825, hsa-mir-6814, hsa-mir-1204, hsa-mir-1181, hsa-mir-941-3, hsa-mir-664a, hsa-mir-3181, hsa-mir-6755,
hsa-mir-6726, hsa-mir-4695, hsa-mir-941-1, hsa-mir-4295, hsa-mir-4745, hsa-mir-4741, hsa-mir-4769, hsa-mir-4315-1, hsa-mir-106b, hsa-mir-92b, hsa-mir-6885, hsa-mir-629, hsa-mir-22, hsa-mir-590, hsa-mir-4666a, hsa-mir-6834, hsa-mir-6506, hsa-mir-423, hsa-mir-6871, hsa-mir-5001, hsa-mir-33a, hsa-mir-6853, hsa-mir-4511, hsa-mir-4690, hsa-mir-4771-2,
hsa-mir-345, hsa-mir-6729, hsa-mir-425, hsa-mir-637, hsa-mir-6864, hsa-mir-6750, hsa-mir-1273d, hsa-mir-3064, hsa-mir-1343, hsa-mir-4427, hsa-mir-1537, hsa-mir-4654, hsa-mir-8086, hsa-mir-636
